Homochlorcyclizine H1-Antihistamine Action
Rattus norvegicus, PathWhiz, Enrichment Map gene sets

Identifier: PW063751
Note: members projected from human orthologs

Genes (7):
- Gnaq (G protein subunit alpha q)
- Gnb1 (G protein subunit beta 1)
- Hrh1 (histamine receptor H 1)
- Itpr1 (inositol 1,4,5-trisphosphate receptor, type 1)
- Nfkb1 (nuclear factor kappa B subunit 1)
- Plcb1 (phospholipase C beta 1)
- Prkcb (protein kinase C, beta)
